Phenotype: anosmia
Species: Mus musculus
Database: Mouse Genome Informatics, Mammalian Phenotype annotations of single-gene genotypes
Description: loss of the sense of smell
Identifier: MP:0004512
Parent terms: is a abnormal olfaction

Genes whose perturbation gives this phenotype (7):
- Adcy3 (adenylate cyclase 3): Adcy3<tm1Drs>/Adcy3<tm1Drs> PMID:11055432; Adcy3<tm1Drs>/Adcy3<tm1Drs> PMID:26868444
- Bbs2 (Bardet-Biedl syndrome 2): Bbs2<tm1.1Huss>/Bbs2<tm1.1Huss> PMID:32620959
- Cep290 (centrosomal protein 290): Cep290<rd16>/Cep290<rd16> PMID:17898177
- Cnga2 (cyclic nucleotide gated channel alpha 2): Cnga2<tm1Ngai>/Y PMID:8893025
- Mkks (McKusick-Kaufman syndrome): Mkks<Gt(OST367255)Lex>/Mkks<Gt(OST367255)Lex> PMID:16170314
- Scn9a (sodium channel, voltage-gated, type IX, alpha): Scn9a<tm1Dgen>/Scn9a<tm1Dgen> PMID:25188265
- Ubr3 (ubiquitin protein ligase E3 component n-recognin 3): Ubr3<tm1Ytkw>/Ubr3<tm1Ytkw> PMID:17462990
